Compound: CH-5132799
Species: Homo sapiens
Database: DGIdb

Targets (4):
- PIK3CG (phosphatidylinositol-4,5-bisphosphate 3-kinase catalytic subunit gamma): TTD
- PIK3CA (phosphatidylinositol-4,5-bisphosphate 3-kinase catalytic subunit alpha): TTD
- PIK3CD (phosphatidylinositol-4,5-bisphosphate 3-kinase catalytic subunit delta): TTD
- PIK3CB (phosphatidylinositol-4,5-bisphosphate 3-kinase catalytic subunit beta): TTD
